Organism: Homo sapiens
Source: ChIP-Atlas target genes
Method: ChIP-seq peaks within 1 kb of the transcription start site, averaged over public experiments; at most 1,000 genes are listed

Genes ranked by mean peak score (1000):
TRIP4, CNOT2, MRPL27, EME1, TMEM147, GCDH, ATP2B4, TSFM, RFX3, SEMA6A, SLC25A16, SLC35A1, KDM3A, OTULINL, ELP1, ABITRAM, SMAP2, ZNF451, LIN9, ZDHHC12, ABT1, SKIDA1, SUPT16H, TTC5, GBA1,
STX18, KAZN, TIPRL, SERTAD4, ICAM4, NUF2, MAP4, DMAP1, MIA3, ZNF460, POLR2J3, AURKAIP1, PLEKHF2, TRMT1, SUPT7L, SLC4A1AP, COX16, HMGB1, GABPB2, ASPHD2, INTS12, GSTCD, GTF2H2, RABGAP1L, ZCCHC9,
GTF2H2C_2, ZMPSTE24, GSK3B, DUSP6, RHOBTB1, F11R, TMEM248, TMEM43, EZH1, ETNK1, PARK7, NFATC2, SF3A3, C6orf89, CASC3, GCLM, VCPKMT, DNAJB12, C10orf105, PAPLN, IFT56, TSPYL4, DSE, SLC35E2B, NME1-NME2,
NME1, ZSCAN25, BAG6, GTF2H2C, GTF2B, TNFAIP8, ITGB3BP, EFCAB7, FRA10AC1, KDM4A, SLC24A1, INTS14, TEX19, THOC5, AAR2, DCP1A, SAMD4B, MTLN, PEMT, HBP1, FAM149B1, ECD, ZNF292, UBR7, GON7,
SKP2, LMBRD2, CREM, NOLC1, NEURL2, MYLK, CTSA, MED30, PPIP5K2, GIN1, STX16, TTI2, TPX2, PPP3CA, TIMM22, HOXA5, SNRNP70, HP1BP3, PLXNB1, HSD17B12, DPF1, OMA1, DAB1, UBE2Z, SMIM8,
MAP3K10, RPL37, PMVK, RPL27, DNAJC12, BRF2, SMG8, DENND10, FAM13A, SMC3, FGF5, ASXL3, RBBP5, HOXB3, AARS2, SRXN1, CDK5RAP1, ATF7IP, MYPN, VWA7, NCKAP5, DLC1, RHNO1, FOXM1, ZNF226,
HOXC8, CCDC66, CIMIP5, ABCG2, UCHL1, TSHZ2, LIX1L, TRAPPC8, FGGY, LTV1, DLL3, RIF1, ALG9, WDR83OS, WDR83, MLLT11, CLASP2, CDC42SE1, ZSWIM4, GFRA1, DCAF4, CPPED1, STAT6, XRN2, NDUFS7,
R3HDM2, ABCB4, GTF2H4, UBE2I, SSBP1, HMGA2, POC1B-GALNT4, KIAA0319, PRICKLE1, BMPR1B, ITFG2, ANKRD35, MARCHF5, CPEB3, RSPH4A, SUCLA2, HEXIM1, PLXNA2, RASAL2, NUP155, EMX2, ZNF780A, NTNG2, DOCK7, INKA2,
FYN, DHRS3, DDX20, ZNF790, UBE2J1, CYP4F11, TMEM254, PDE4B, ITPRIP, CAMLG, PCCB, COL21A1, NCSTN, GLIS2, COPA, AGFG2, HLA-DPA1, DRG2, SLC45A3, ADRA1A, RUFY3, ZNF285CP, VTA1, PRKAG2, NMBR,
MTR, CCAR2, USP30, NDUFB3, HYCC2, MTF2, H4C16, DDX21, BMERB1, TMEM14C, INO80B, TBC1D10A, PAFAH2, ZNF529, SH3RF2, PGAM1, ANXA2R, UCHL3, COMMD6, ZNF674, TMEM259, ZNF233, EXO5, SRSF11, SERF2,
PDE4D, LGALS8, DSTYK, TGFB3, SYCP2L, KDM1A, CHCHD4, RBM42, PGM5, MAD2L1BP, GTPBP2, SYNCRIP, SMG7, STX8, CFAP52, CACHD1, SLAIN2, TATDN3, NSL1, PRPF3, WASF2, LRIG2, GXYLT2, ECH1, TGIF1,
MRPS23, IL17F, PREX2, NXPE1, HINT3, AHCYL1, ZNF383, NSRP1, ZNF345, GAPVD1, ARHGAP28, ANKRD40, PCDHGA11, PAXBP1, ITM2C, BTN3A2, MRTFA, GPR158, ABCF3, SEPTIN9, HTR3A, ANKRD28, OSBPL1A, MVK, ZNF829,
ZNF568, RPH3AL, SEZ6L, COA6, LRFN2, DNAJC25-GNG10, DNAJC25, TNPO3, DRAM2, CEPT1, TBCE, NBPF1, RBM22, ZCWPW1, MEPCE, IGFL4, BMS1, REXO4, RNF122, ESM1, RAB5A, MDM4, FOXP2, EFHB, ANKFY1,
SLC35B1, VPS29, RAD9B, PTPN13, ZBTB45, SDHAF3, CRYL1, ZNF764, BLOC1S2, ULBP1, TRDMT1, SPACA6, RALBP1, PPWD1, PEAK1, HMG20A, CENPK, OBSL1, INHA, YTHDC2, SMDT1, PPEF1, PDCD7, MAN2A2, USP17L5,
USP17L30, USP17L29, USP17L28, USP17L27, USP17L26, USP17L25, USP17L24, ZNF221, EPOP, KBTBD7, PHF5A, ACO2, SNX8, PGLS, TMEM242, TEFM, RPS29, PIP5KL1, MAP7, ZNF566, TBCB, POLR2I, POGLUT3, FOXQ1, BRWD1,
WDR26, USP16, NFKB1, ARRDC3, ARFGEF2, PDE7B, MED23, CGA, CD83, NPTN, NME2, CNOT4, SERTAD3, PPP1R7, PASK, BLVRB, WIPF2, SMIM26, RNF150, NFE2L2, GMNN, FEM1B, DYNC1I2, ZNF609, PCNX4,
FAM227B, DTWD1, CEP63, ARL14EP, ANAPC13, TMCC2, QSER1, DUSP10, CCNI, ZNF576, NDUFA5, IRGQ, SETBP1, PDE1B, LARP4, CRYM, ATP2A2, TMEM101, PPP1R11, FAT4, CHD1, UTP3, SUN1, YEATS4, SNAPC5,
PEX3, EXOSC10, CCDC198, AP1M1, ADAT2, PFDN5, POLR3B, ETV4, SRP9, USP9X, NAGK, ETV3, EPHB1, USP35, TFPT, PRPF31, PFKM, LRFN1, KCTD21, HEXA, BCL9, ZNF507, SPAG9, ZNF585B, KLHL20,
GRM4, ATG5, ANKRD29, TOB2, HARS2, HARS1, ODAD2, THAP10, PKM, PGD, MRPS35, LRRC49, LRP2, CYSTM1, BDNF, ZNF260, PSMC4, HEMK2, COQ3, SGCE, SARS2, PEG10, MRPS12, LRP6, KIZ,
RBM8A, MLEC, MEIS2, H4C8, RAB27B, PPP2R5A, IGDCC4, WHAMM, TMEM102, SPDYE14, SPDYE10, SIRT4, PRKAR1A, PDE4DIP, MRPL20, ZGRF1, SNAP47, NEIL1, LARP7, DHDDS, TAF12, SREK1, SELENOH, NR2F1, MARCKS,
GRAMD1B, SLX9, SPMIP4, UCHL5, TCAF2, RO60, NRSN2, WDHD1, SPSB1, SOCS4, MAGOHB, GRPEL2, GIT2, ERCC1, ZNF740, TXLNB, EAPP, CSAD, WDR36, PLD2, IFNL3, CNIH3, CHST8, SRCAP, PSTK,
LOC730183, VPS13B, BNIP3, ATP5MC1, SEMA6D, MRPS31, CCN1, ADD3, SEPTIN7, PPFIBP1, HOXB13, FAR2, DLAT, AJUBA, TBC1D13, RRAS2, MECOM, FNTB, PHF8, MGAT1, DDX41, DDI2, SMPDL3A, KCND3, GPAM,
ANKLE2, MCC, ERBIN, ATXN7L2, TFCP2, SLC39A14, MAN2A1, CLMN, CDC27, USPL1, TRAIP, SPOP, NOL12, MTRF1, LYSMD3, CPN2, ARHGAP45, WTAP, SPPL3, SOD2, PLK5, ALX1, UTP11, UBE3B, TC2N,
RMDN2, RBSN, PTPRU, PAIP2, HSD17B7, CYCS, COLGALT2, CCDC88A, B4GALT7, AUNIP, RRP15, PPP4R2, PPIL1, EIF1AD, CNTROB, BANF1, ANKRD13C, SP8, RAB30, CALU, ZKSCAN2, YAE1, TRMO, GPR85, EYA1,
EXD2, CACNB3, ZNF84, ZNF184, XPO5, TDRKH, POLR3G, POLH, PALD1, MRPL44, MDM2, MBLAC2, EMP3, CATSPERG, ZNF846, TRAPPC9, TLX1, RRN3, NMNAT1, MTIF2, LZIC, IPO4, FDXACB1, EDARADD, DDX3X,
CFAP68, USP53, NBN, KMT2B, GTF3C5, C17orf75, ZNF382, TIPIN, SLC25A48, CRTC3, ARHGEF7, THAP1, SH2B1, ZMYM6, SLC39A1, RFFL, RBFOX2, PIK3C2B, OCRL, MFAP3L, FAM53C, DSCC1, CREB3L4, CDC25C, ARMC8,
ZCWPW2, CDC42BPA, AZI2, ABL1, UACA, TBL1X, SMN2, SMN1, SEC13, SCAF11, NDUFAF1, NDUFA2, MAP3K3, IK, FEM1C, DIS3L2, CHD4, ATP8B3, ADGRE5, ZFP1, SIK2, HDAC1, HAGH, FAHD1, CECR2,
TOB1, NHERF2, RIT1, RASSF8, PPP1R3E, UFL1, SRSF7, SPRY2, SLC35A5, RNF220, PKNOX1, HNRNPA0, FRAT1, ELP3, CBFA2T2, BTN2A2, BEND6, ATG3, TMEM87A, TMEM168, PRRT4, NEBL, MYO1B, MAPRE2, GANC,
ECE1, ZNF408, ZKSCAN3, SPRED1, MBNL2, EGR2, ARHGAP1, ADIPOR1, ZFP30, NKX2-5, NFYC, LTBP1, FBXO27, ZNF181, XKR6, WASF1, SRGAP3, SPRTN, RNF182, LTN1, HSBP1L1, GSTA4, GABBR1, FAM20C, EXOC8,
CDC40, ARHGAP19, THUMPD3, PRKG1, PDHB, PAICS, KLHL32, IKZF5, HEXB, F2RL1, EXO1, DISC1, CHEK1, CCN2, ACADSB, ZNF302, RSPH3, RPL5, RPAP3, PRIM2, PLPPR2, OTUD7B, MBIP, G2E3, FAM151B,
DNAJB2, CDK2AP1, CCDC97, ABHD2, ZNF649, MXI1, MAX, CMBL, CHCHD3, UBE2A, SPMIP10, SURF6, SLC35A4, MCOLN3, LAP3, ERAP1, EMC9, DNAJC27, DLX3, APBB3, ZSCAN20, ZNHIT6, ZNF687, ZNF585A, VPS33A,
SSBP4, ITGB1, FBXO22, COL6A2, CCT2, CAST, ABL2, ZNF518A, TOMM20, WHR1, RASGRF2, PSMD9, PMM1, NOP16, MRPS24, MAML2, HPD, HIGD2A, FRMD5, DXO, DLX1, CADM4, UBE2Q1, THAP5, RAVER1,
LIMS1, FBXL19, DPYSL2, DNAJB9, DENND4A, COA3, CNTD1, CDC6, WDR45, WBP4, TOX4, THNSL1, SLC7A2, RAB2B, PYCR2, PDE10A, NR1H2, MARCHF4, MAN2C1, FBXO4, FAM167B, ELF1, DCP1B, ZNF224, SIPA1L2,
SECISBP2L, SCN8A, PRRC2B, NECTIN2, KCTD15, DPY19L4, BUD13, ST7, SOX5, SLF2, SH3PXD2A, PPT2, MRPS18C, LAMC2, HEXIM2, HELQ, CALM2, VIM, VAMP4, TAMM41, STRN3, SPRED2, SLC13A4, RPL26L1, PPP2R2A,
MEGF11, JMJD1C, IER3, AP4S1, ABCB10, ULBP2, TTC4, TOP3B, SRSF1, SLC50A1, SATB1, MAGI2, CETN3, BRD3OS, ATF6, ZNF793, ZNF773, TTC23, SLC39A3, PWP1, PUS10, PEX13, IQCH, ENTPD5, CD320,
CCDC43, BBOF1, AAGAB, ZSCAN32, ZNF543, ZNF174, TRIM16L, TBC1D19, STXBP3, PSMF1, PRDX1, PIK3R3, MYL6, MRPL1, MICOS10-NBL1, MICOS10, LNPEP, HOMER1, GOSR2, DKK1, CTH, COQ10A, BIRC3, ANK3, ZNF546,
TYK2, TRUB2, TCF7L1, PAN3, MFAP3, HSPA4L, FAM114A2, CYB5R4, CTSC, COQ4, RTTN, POLR2M, PGS1, PDCL, DYNLT3, CHUK, ZNF827, ZNF780B, ZNF565, ZNF146, VWA8, THRB, TFAM, RCAN1, PAF1,
LRRC59, H2BC26, H2AC25, FADS2, FADS1, BCAT1, B9D1, ANO6, ZNF850, TRAF3, TIMM44, SLC12A2, SHC4, IFNAR2, FBXW4, EPRS1, WDR13, RPUSD4, REV3L, IMMT, IFNAR1, FANCD2, SIRAL1, BCDIN3D, ALG10,
ZNF428, STAM2, RUVBL1, LGR5, LAMP3, IDH3A, HSCB, HNRNPH2, GTF2E2, EPB41L1, EEFSEC, CYREN, STEEP1, COL6A1, CHEK2, ZNF571, ZNF540, ZNF420, ZBTB7C, TSPAN12, CDC50A, RBL1, PPP6R2, NFIX, MAK16,
KCND2, DMXL1, DHRS4, CRKL, CREBL2, CFAP298-TCP10L, CFAP298, AK2, ZNF549, WDR24, TOR1A, MBD1, KCNK1, DPYSL3, ANK2, TRIM46, SPEF2, SEM1, RCN1, PSMC5, KRTCAP2, FTSJ3, TSLIG3B, CDIP1, ASGR2

Factor: ZSCAN5C (zinc finger and SCAN domain containing 5C)
